# Mumps

Organism: Homo sapiens
Source: Enrichr library Rare Diseases GeneRIF Gene Lists
Set type: genes associated with a disease
Resource: https://www.ncbi.nlm.nih.gov/gene/about-generif

Genes (71):
HLA-B, C3, HSPA1A, IL2RA, IL4R, PLK1, TNFRSF1B, DHX58, IL1RN, SP1, CD55, STAT1, IFNG, CD46, IL12B, SLAMF1, CD209, STAT3, DDIT4, BST2, HLA-C, TAP1, IL1A, IL6, CXCL10,
IFNAR2, RAB11A, HLA-DMB, RIGI, TAP2, IL2, HSPA5, HSP90AA1, APOBEC3G, IL12RB2, IFNGR1, IL1B, RAG2, EIF2AK2, CRTC1, HSPB1, IL12A, IL12RB1, AMOTL1, HLA-DMA, CXCL8, IL10RA, IL4, IFIH1, IL2RB,
IL18R1, STAT2, IFIT1, IL1R1, TNF, KIR3DL1, IFNA1, TNFRSF1A, IL10, HLA-DPA1, HLA-DRB1, HLA-DQA1, TLR3, ICAM1, HLA-DQB1, IFNL1, IL10RB, IFNB1, UBQLN4, HLA-DPB1, IL1R2
